Organism: Schizosaccharomyces pombe
Source: PomBase single-locus phenotype annotations

Genes whose perturbation gives this phenotype (2):
- rpm1 (3' ssRNA-specific 3'-to-5' exonuclease): rpm1delta (deletion, transcript expression level) PMID:18304578
- rpm2 (ATP-dependent RNA helicase Rpm2): rpm2delta (deletion, transcript expression level) PMID:18304578

Further genes annotated to more specific terms (13):
mtf1, shy1, pet127, mtf2, trz2, mpa1, mss116, rpo41, ppr10, lon1, cbp7, mrh5, cbp8

Phenotype: altered RNA level in mitochondrion
A cell phenotype observed in the vegetative growth phase of the life cycle in which the amount of RNA measured in the mitochondrion differs from normal.
Identifier: FYPO:0004958
Synonyms: abnormal mitochondrial RNA level; abnormal mitochondrial RNA level during vegetative growth; abnormal RNA level in mitochondrion; abnormal RNA level in mitochondrion during vegetative growth; altered mitochondrial RNA level; altered transcript level in mitochondrion
Parent terms: is a altered RNA level during vegetative growth; is a altered level of substance in mitochondrion
Child terms with annotated genes: decreased mitochondrial RNA level (12); increased mitochondrial RNA level (7)
